GOBP_NEGATIVE_REGULATION_OF_CHROMATIN_ORGANIZATION
Mus musculus, MSigDB 2026.2.Mm, GO biological process

negative regulation of chromatin organization

Exact source: GO:1905268

Members (14):
Eri1 Phf2 Dnmt3l Eri2 Kdm1a 5430402P08Rik Phf8 Elane Samd1 Eri3 Kmt2a L3mbtl3 Padi4 Rlf
